Organism: Homo sapiens
Source: Enrichr library Virus-Host PPI P-HIPSTer 2020
Set type: human proteins that interact, or are predicted to interact, with a virus or viral protein
Resource: http://phipster.org/

Genes (10):
SRC, GRB2, UBC, ARHGAP17, STAT3, HSPA8, STAT1, APP, CUL3, BAG3

Set: Horsepox virus HSPV031 (putative virulence factor)
